Myoclonic dystonia
Homo sapiens, DisGeNET, curated associations

UMLS: C1834570
Class: Disease or Syndrome

Associated genes (5):
- SGCE (sarcoglycan epsilon): score 1.00; CTD, GENOMICS_ENGLAND, ORPHANET, UNIPROT; 13 papers
- DRD2 (dopamine receptor D2): score 0.57; GENOMICS_ENGLAND, ORPHANET; 0 papers
- KCTD17 (potassium channel tetramerization domain containing 17): score 0.51; CTD, ORPHANET; 1 papers
- TOR1A (torsin family 1 member A): score 0.39; ORPHANET; 0 papers
- DYT15 (dystonia 15, myoclonic): score 0.32; ORPHANET; 0 papers
